Structure: superior colliculus (part 3 of 3)
Species: Mus musculus
Database: Alliance of Genome Resources curated wild-type expression
Identifier: EMAPA:32869
Parent terms: part of corpora quadrigemina
Aspect: anatomical structure

Genes expressed here, continued:
- Pigs (phosphatidylinositol glycan anchor biosynthesis, class S): (TS22, RNA in situ) PMID:14681479
- Pik3ca: (TS22, RNA in situ) PMID:14681479
- Pik3r3: (TS22, RNA in situ) PMID:14681479
- Pip4k2a: (TS28, RNA in situ) PMID:15018809
- Pip4k2b: (TS28, RNA in situ) PMID:15018809
- Pip4k2c: (TS28, RNA in situ) PMID:15018809
- Pip5k1a: (TS22, RNA in situ) PMID:14681479
- Pip5k1b: (TS28, RNA in situ) PMID:15018809
- Pip5k1c: (TS22, RNA in situ) PMID:14681479; (TS28, RNA in situ) PMID:15018809
- Pisd: (TS22, RNA in situ) PMID:14681479
- Pitrm1: (TS23, RNA in situ) PMID:19877269
- Pitx1: (TS22, RNA in situ) PMID:14681479
- Pitx2: (TS24, RNA in situ) PMID:9026314; (TS22, RNA in situ) PMID:14681479; 2 more
- Pitx3: (TS22, RNA in situ) PMID:14681479
- Pkia: (TS22, RNA in situ) PMID:14681479
- Pklr: (TS22, RNA in situ) PMID:14681479
- Pkm (pyruvate kinase, muscle): (TS22, RNA in situ) PMID:14681479
- Pla2g12a (phospholipase A2, group XIIA): (TS22, RNA in situ) PMID:14681479
- Pla2g4b: (TS22, RNA in situ) PMID:14681479
- Pla2g4e: (TS22, RNA in situ) PMID:14681479
- Pla2g5: (TS22, RNA in situ) PMID:14681479
- Pla2g7: (TS22, RNA in situ) PMID:14681479
- Plcb1: (TS22, RNA in situ) PMID:14681479
- Plcb3 (phospholipase C, beta 3): (TS22, RNA in situ) PMID:14681479
- Plcb4: (TS22, RNA in situ) PMID:14681479
- Plcd3: (TS22, RNA in situ) PMID:14681479
- Plcg1 (phospholipase C, gamma 1): (TS23, RNA in situ) PMID:21267068; (TS22, RNA in situ) PMID:14681479
- Plcl2: (TS22, RNA in situ) PMID:14681479
- Pld1: (TS22, RNA in situ) PMID:14681479
- Pld3: (TS22, RNA in situ) PMID:14681479
- Plk2 (polo like kinase 2): (TS22, RNA in situ) PMID:14681479
- Plod1: (TS22, RNA in situ) PMID:14681479
- Plp1: (TS22, RNA in situ) PMID:14681479
- Plpp1 (phospholipid phosphatase 1): (TS22, RNA in situ) PMID:14681479
- Plpp3: (TS22, RNA in situ) PMID:14681479
- Plxna1: (TS24, RNA in situ) PMID:11241833
- Plxna3: (TS22, RNA in situ) PMID:14681479; (TS24, RNA in situ) PMID:11241833
- Plxna4: (TS24, RNA in situ) PMID:12591607
- Plxnb1: (TS22, RNA in situ) PMID:14681479
- Plxnb2: (TS22, RNA in situ) PMID:14681479
- Plxnc1: (TS22, RNA in situ) PMID:17953485; (TS22, RNA in situ) PMID:14681479
- Pmel: (TS22, RNA in situ) PMID:14681479
- Pnck: (TS22, RNA in situ) PMID:14681479; (TS22, RNA in situ) PMID:17953485; 2 more
- Pnp: (TS22, RNA in situ) PMID:14681479
- Pnpo: (TS22, RNA in situ) PMID:14681479
- Pnrc1: (TS22, RNA in situ) PMID:14681479
- Podxl (podocalyxin-like): (TS27, RNA in situ) PMID:15661640; (TS22, RNA in situ) PMID:14681479; 1 more
- Pofut2: (TS22, RNA in situ) PMID:14681479
- Pola2: (TS22, RNA in situ) PMID:14681479
- Pold1 (polymerase (DNA directed), delta 1, catalytic subunit): (TS22, RNA in situ) PMID:14681479
- Pold3: (TS22, RNA in situ) PMID:14681479
- Pole4: (TS22, RNA in situ) PMID:14681479
- Polr1b: (TS22, RNA in situ) PMID:14681479
- Polr1d: (TS22, RNA in situ) PMID:14681479
- Polr1e: (TS22, RNA in situ) PMID:14681479
- Polr2b: (TS22, RNA in situ) PMID:14681479
- Polr2e: (TS22, RNA in situ) PMID:14681479
- Polr2l (polymerase (RNA) II (DNA directed) polypeptide L): (TS22, RNA in situ) PMID:14681479
- Polr3h: (TS22, RNA in situ) PMID:14681479
- Polr3k: (TS22, RNA in situ) PMID:14681479
- Por: (TS22, RNA in situ) PMID:14681479
- Porcn: (TS23, RNA in situ) PMID:21267068
- Pou3f1: (TS22, RNA in situ) PMID:14681479
- Pou3f3: (TS22, RNA in situ) PMID:14681479
- Pou3f4: (TS22, RNA in situ) PMID:17953485; (TS22, RNA in situ) PMID:14681479
- Pou4f1: (TS26, immunohistochemistry) PMID:8876243; (TS24, knock-in reporter) PMID:18280463; 1 more
- Pou4f2: (TS26, immunohistochemistry) PMID:8876243; (TS27, knock-in reporter) PMID:31197108
- Ppcdc: (TS22, RNA in situ) PMID:14681479
- Pphln1: (TS28, knock-in reporter) PMID:19621438
- Ppox: (TS22, RNA in situ) PMID:14681479
- Ppp2ca: (TS22, RNA in situ) PMID:14681479
- Ppp2r1a: (TS22, RNA in situ) PMID:14681479
- Ppp3ca (protein phosphatase 3, catalytic subunit, alpha isoform): (TS23, RNA in situ) PMID:21267068
- Ppt1: (TS22, RNA in situ) PMID:14681479
- Prc1: (TS22, RNA in situ) PMID:14681479
- Prdm12: (TS22, RNA in situ) PMID:14681479
- Prdx1: (TS22, RNA in situ) PMID:14681479
- Prdx2: (TS22, RNA in situ) PMID:14681479
- Prdx3: (TS22, RNA in situ) PMID:14681479
- Prickle1: (TS28, knock-in reporter) PMID:23420014
- Prim1: (TS22, RNA in situ) PMID:14681479
- Prim2: (TS22, RNA in situ) PMID:14681479
- Prkaca: (TS22, RNA in situ) PMID:14681479
- Prkacb: (TS22, RNA in situ) PMID:14681479
- Prkag2: (TS22, RNA in situ) PMID:14681479
- Prkar1b: (TS22, RNA in situ) PMID:14681479
- Prkca: (TS22, RNA in situ) PMID:14681479
- Prkci (protein kinase C, iota): (TS22, RNA in situ) PMID:16931174
- Prkcz: (TS22, RNA in situ) PMID:14681479
- Prkd3: (TS22, RNA in situ) PMID:14681479
- Prmt2: (TS22, RNA in situ) PMID:14681479
- Prmt8: (TS28, RNA in situ) PMID:17512914; (TS28, immunohistochemistry) PMID:19576965
- Prpf40a (pre-mRNA processing factor 40A): (TS22, RNA in situ) PMID:14681479
- Prss12: (TS28, RNA in situ) PMID:10095086
- Prune1: (TS27, RNA in situ) PMID:17033939
- Psap: (TS22, RNA in situ) PMID:14681479
- Psat1: (TS22, RNA in situ) PMID:14681479
- Psmc3: (TS22, RNA in situ) PMID:14681479
- Ptbp2: (TS22, RNA in situ) PMID:14681479
- Ptdss1: (TS22, RNA in situ) PMID:14681479
- Ptgis (prostaglandin I2 (prostacyclin) synthase): (TS22, RNA in situ) PMID:14681479
- Ptgs1: (TS22, RNA in situ) PMID:14681479
- Ptma: (TS26, RNA in situ) PMID:8866647
- Ptpn1: (TS23, western) PMID:19727691; (TS26, western) PMID:19727691; 2 more
- Ptpn11: (TS26, western) PMID:19727691; (TS28, RT-PCR) PMID:19727691; 7 more
- Ptpn12: (TS28, western) PMID:19727691; (TS27, western) PMID:19727691; 6 more
- Ptpn2: (TS27, RT-PCR) PMID:19727691; (TS23, RT-PCR) PMID:19727691; 6 more
- Ptpn6: (TS26, RT-PCR) PMID:19727691; (TS26, western) PMID:19727691; 7 more
- Ptpn9: (TS26, RT-PCR) PMID:19727691; (TS28, western) PMID:19727691; 7 more
- Ptprd: (TS27, RNA in situ) PMID:27026654; (TS28, immunohistochemistry) PMID:27026654; 1 more
- Ptpre: (TS28, western) PMID:19727691; (TS23, RT-PCR) PMID:19727691; 7 more
- Ptprg: (TS28, western) PMID:19727691; (TS27, western) PMID:19727691; 7 more
- Ptprj: (TS23, western) PMID:19727691; (TS23, RT-PCR) PMID:19727691; 7 more
- Ptprk: (TS28, RT-PCR) PMID:19727691; (TS28, western) PMID:19727691; 7 more
- Ptprm: (TS22, RNA in situ) PMID:14681479
- Ptprr: (TS26, western) PMID:19727691; (TS28, immunohistochemistry) PMID:19727691; 7 more
- Ptprs: (TS28, RT-PCR) PMID:19727691; (TS27, RT-PCR) PMID:19727691; 7 more
- Ptprt: (TS22, RNA in situ) PMID:14681479; (TS22, RNA in situ) PMID:17953485
- Ptpru: (TS22, RNA in situ) PMID:14681479
- Ptprz1: (TS27, RT-PCR) PMID:17722031; (TS28, RT-PCR) PMID:17722031; 3 more
- Pttg1ip: (TS22, RNA in situ) PMID:14681479
- Pura: (TS28, immunohistochemistry) PMID:18413649; (TS22, RNA in situ) PMID:14681479
- Pygl (liver glycogen phosphorylase): (TS22, RNA in situ) PMID:14681479
- Qars1: (TS22, RNA in situ) PMID:14681479
- Qdpr: (TS22, RNA in situ) PMID:14681479
- Rad54b: (TS22, RNA in situ) PMID:14681479
- Rars1: (TS22, RNA in situ) PMID:14681479
- Rax: (TS22, RNA in situ) PMID:17953485; (TS22, RNA in situ) PMID:14681479
- Rbfox3: (TS28, immunohistochemistry) PMID:22860215
- Rbm11: (TS22, RNA in situ) PMID:14681479
- Rbm4: (TS22, RNA in situ) PMID:14681479
- Rcan1: (TS28, RNA in situ) PMID:11231093; (TS22, RNA in situ) PMID:14681479
- Rdh5: (TS22, RNA in situ) PMID:14681479
- Rec8: (TS22, RNA in situ) PMID:14681479
- Reep3: (TS22, RNA in situ) PMID:21345367
- Reln: (TS24, RNA in situ) PMID:9337136; (TS22, RNA in situ) PMID:14681479; 2 more
- Rev3l: (TS22, RNA in situ) PMID:14681479
- Rfx7: (TS22, RNA in situ) PMID:14681479
- Rgma: (TS23, RNA in situ) PMID:14749425; (TS27, RNA in situ) PMID:14749425
- Rgmb: (TS22, RNA in situ) PMID:15053976; (TS23, RNA in situ) PMID:14749425
- Rhoa: (TS23, RNA in situ) PMID:21267068
- Rnf11: (TS22, RNA in situ) PMID:14681479
- Rnf149: (TS22, RNA in situ) PMID:14681479
- Rora: (TS28, immunohistochemistry) PMID:14966198; (TS28, RNA in situ) PMID:14966198
- Rorb: (TS22, RNA in situ) PMID:14681479; (TS22, RNA in situ) PMID:17953485; 5 more
- Rpn1: (TS22, RNA in situ) PMID:14681479
- Rpn2: (TS22, RNA in situ) PMID:14681479
- Rpp14: (TS22, RNA in situ) PMID:14681479
- Rpp25: (TS22, RNA in situ) PMID:14681479
- Rps6ka2: (TS22, RNA in situ) PMID:14681479
- Rrm1: (TS22, RNA in situ) PMID:14681479
- Rrm2: (TS22, RNA in situ) PMID:14681479
- Rrm2b: (TS22, RNA in situ) PMID:14681479
- Rtn2: (TS22, RNA in situ) PMID:14681479
- Rtn4: (TS28, immunohistochemistry) PMID:22860215
- Rtn4r: (TS28, RNA in situ) PMID:14664809
- Rtn4rl1: (TS28, RNA in situ) PMID:14664809
- Runx1t1: (TS22, RNA in situ) PMID:14681479
- Rxrg: (TS22, RNA in situ) PMID:14681479
- Ryk: (TS22, RNA in situ) PMID:14681479
- Ryr1: (TS28, RNA in situ) PMID:10788707
- Ryr2: (TS28, RNA in situ) PMID:10788707
- Ryr3: (TS28, RNA in situ) PMID:10788707
- S100a10: (TS22, RNA in situ) PMID:14681479
- Sars2: (TS22, RNA in situ) PMID:14681479
- Sat1: (TS22, RNA in situ) PMID:14681479
- Satb1: (TS22, RNA in situ) PMID:14681479
- Sbk1 (SH3-binding kinase 1): (TS22, RNA in situ) PMID:14681479
- Scaf4: (TS22, RNA in situ) PMID:14681479
- Scd2: (TS22, RNA in situ) PMID:14681479
- Scg5: (TS28, RNA in situ) PMID:7824189
- Scly: (TS22, RNA in situ) PMID:14681479
- Scrt1: (TS27, RNA in situ) PMID:16773660
- Scrt2: (TS27, RNA in situ) PMID:16773660
- Sdha: (TS22, RNA in situ) PMID:14681479
- Sdhb (succinate dehydrogenase complex, subunit B, iron sulfur (Ip)): (TS22, RNA in situ) PMID:14681479
- Sdhc: (TS22, RNA in situ) PMID:14681479
- Sdhd: (TS22, RNA in situ) PMID:14681479
- Sem1: (TS22, RNA in situ) PMID:14681479
- Sema3c: (TS22, RNA in situ) PMID:14681479
- Sema3f: (TS28, RNA in situ) PMID:20006658
- Sema4f: (TS26, RNA in situ) PMID:21945643; (TS28, RNA in situ) PMID:21945643; 3 more
- Sema5a: (TS22, RNA in situ) PMID:14681479
- Sema6a (sema domain, transmembrane domain (TM), and cytoplasmic domain, (semaphorin) 6A): (TS26, RNA in situ) PMID:9204478
- Sema6c: (TS26, RNA in situ) PMID:17029982
- Sema7a: (TS22, RNA in situ) PMID:14681479
- Septin5: (TS22, RNA in situ) PMID:14681479
- Septin7: (TS22, RNA in situ) PMID:14681479
- Serpine2: (TS27, RNA in situ) PMID:8306878; (TS27, immunohistochemistry) PMID:8306878; 1 more
- Setd5: (TS22, RNA in situ) PMID:14681479
- Setdb2: (TS22, RNA in situ) PMID:14681479
- Sfn: (TS22, RNA in situ) PMID:14681479
- Sfrp1: (TS23, RNA in situ) PMID:21267068; (TS22, RNA in situ) PMID:14681479
- Sfrp2: (TS23, RNA in situ) PMID:21267068; (TS22, RNA in situ) PMID:14681479
- Sgk3: (TS22, RNA in situ) PMID:14681479
- Sgo2a: (TS22, RNA in situ) PMID:14681479
- Sh3bgr: (TS22, RNA in situ) PMID:14681479
- Shh: (TS22, RNA in situ) PMID:14681479; (TS25, RT-PCR) PMID:11748155
- Shox2 (SHOX homeobox 2): (TS27, RNA in situ) PMID:25528224
- Shroom1: (TS22, RNA in situ) PMID:14681479
- Siah1b: (TS22, RNA in situ) PMID:14681479
- Sik1: (TS22, RNA in situ) PMID:14681479
- Six2: (TS22, RNA in situ) PMID:14681479
- Six5: (TS22, RNA in situ) PMID:14681479
- Slc12a9: (TS22, RNA in situ) PMID:14681479
- Slc14a2: (TS22, RNA in situ) PMID:14681479
- Slc16a1: (TS22, RNA in situ) PMID:14681479
- Slc16a14: (TS22, RNA in situ) PMID:14681479
- Slc17a5: (TS28, immunohistochemistry) PMID:16023578
- Slc19a1: (TS22, RNA in situ) PMID:14681479
- Slc1a2: (TS23, RNA in situ) PMID:8601800; (TS25, RNA in situ) PMID:8601800; 3 more
- Slc1a3 (solute carrier family 1 (glial high affinity glutamate transporter), member 3): (TS25, RNA in situ) PMID:8601800
- Slc1a5: (TS22, RNA in situ) PMID:14681479
- Slc20a1 (solute carrier family 20, member 1): (TS22, RNA in situ) PMID:14681479
- Slc22a13: (TS22, RNA in situ) PMID:14681479
- Slc22a17: (TS22, RNA in situ) PMID:14681479
- Slc25a22: (TS22, RNA in situ) PMID:14681479
- Slc25a3: (TS22, RNA in situ) PMID:14681479
- Slc27a1: (TS22, RNA in situ) PMID:14681479
- Slc27a3: (TS22, RNA in situ) PMID:14681479
- Slc27a4: (TS22, RNA in situ) PMID:14681479
- Slc2a12: (TS22, RNA in situ) PMID:14681479
- Slc30a1: (TS22, RNA in situ) PMID:14681479
- Slc31a1: (TS22, RNA in situ) PMID:14681479
- Slc32a1: (TS22, RNA in situ) PMID:14681479
- Slc35b4: (TS22, RNA in situ) PMID:14681479
- Slc38a10: (TS22, RNA in situ) PMID:14681479
- Slc39a1 (solute carrier family 39 (zinc transporter), member 1): (TS22, RNA in situ) PMID:14681479
- Slc39a12: (TS22, RNA in situ) PMID:14681479
- Slc39a3: (TS22, RNA in situ) PMID:14681479
- Slc41a3: (TS22, RNA in situ) PMID:14681479
- Slc45a3: (TS22, RNA in situ) PMID:14681479
- Slc4a3 (solute carrier family 4 (anion exchanger), member 3): (TS22, RNA in situ) PMID:14681479
- Slc4a8: (TS22, RNA in situ) PMID:14681479
- Slc5a3: (TS22, RNA in situ) PMID:14681479
- Slc67a1: (TS22, RNA in situ) PMID:14681479
- Slc6a1: (TS22, RNA in situ) PMID:17953485; (TS22, RNA in situ) PMID:14681479
- Slc6a8: (TS22, RNA in situ) PMID:14681479
- Slc7a4: (TS22, RNA in situ) PMID:14681479
- Slc8a1 (solute carrier family 8 (sodium/calcium exchanger), member 1): (TS22, RNA in situ) PMID:14681479
- Slc9a1: (TS22, RNA in situ) PMID:14681479
- Slit2: (TS22, RNA in situ) PMID:14681479
- Slitrk1: (TS26, RNA in situ) PMID:19924824
- Slitrk3: (TS26, RNA in situ) PMID:19924824
- Slitrk5: (TS26, RNA in situ) PMID:19924824
- Smad1: (TS22, RNA in situ) PMID:14681479
- Smad5: (TS22, RNA in situ) PMID:14681479
- Smarca1: (TS28, RNA in situ) PMID:11359880
- Smarca4: (TS22, RNA in situ) PMID:14681479
- Smarca5: (TS22, RNA in situ) PMID:14681479
- Smc2: (TS22, RNA in situ) PMID:14681479
- Smc4: (TS22, RNA in situ) PMID:14681479
- Smim11: (TS22, RNA in situ) PMID:14681479
- Smpd1: (TS22, RNA in situ) PMID:14681479
- Smpd2: (TS22, RNA in situ) PMID:14681479
- Smpd3: (TS22, RNA in situ) PMID:14681479
- Snap47: (TS28, immunohistochemistry) PMID:16621800; (TS28, western) PMID:16621800
- Snw1: (TS22, RNA in situ) PMID:14681479
- Snx30: (TS22, RNA in situ) PMID:14681479
- Socs2: (TS27, RNA in situ) PMID:10867663; (TS28, RNA in situ) PMID:10867663
- Sod1: (TS22, RNA in situ) PMID:14681479
- Sod2 (superoxide dismutase 2, mitochondrial): (TS22, RNA in situ) PMID:14681479
- Son: (TS22, RNA in situ) PMID:14681479
- Sorcs1: (TS27, RNA in situ) PMID:24715575; (TS22, RNA in situ) PMID:11201086; 1 more
- Sorcs3: (TS27, RNA in situ) PMID:24715575; (TS22, RNA in situ) PMID:24715575; 2 more
- Sox1: (TS22, RNA in situ) PMID:14681479
- Sox11: (TS22, RNA in situ) PMID:14681479
- Sox2: (TS22, RNA in situ) PMID:14681479
- Sox3: (TS22, RNA in situ) PMID:14681479
- Sox4: (TS22, RNA in situ) PMID:14681479
- Sox5: (TS22, RNA in situ) PMID:14681479
- Sox9: (TS22, RNA in situ) PMID:14681479
- Spag5: (TS22, RNA in situ) PMID:14681479
- Spast (spastin): (TS22, RNA in situ) PMID:14681479
- Spcs2: (TS22, RNA in situ) PMID:14681479
- Spdef: (TS22, RNA in situ) PMID:14681479
- Spi1: (TS22, RNA in situ) PMID:14681479
- Spr: (TS22, RNA in situ) PMID:14681479
- Sptlc2: (TS22, RNA in situ) PMID:14681479
- Srebf1: (TS22, RNA in situ) PMID:14681479
- Srgap1: (TS24, RNA in situ) PMID:19137586; (TS22, RNA in situ) PMID:19137586
- Srgap2 (SLIT-ROBO Rho GTPase activating protein 2): (TS22, RNA in situ) PMID:19137586; (TS24, RNA in situ) PMID:19137586
- Srgap3: (TS22, RNA in situ) PMID:14681479; (TS22, RNA in situ) PMID:19137586; 2 more
- Srpk1: (TS22, RNA in situ) PMID:14681479
- Sst: (TS22, RNA in situ) PMID:14681479; (TS22, RNA in situ) PMID:17953485
- St3gal3: (TS22, RNA in situ) PMID:14681479
- St6gal1: (TS22, RNA in situ) PMID:14681479
- St6galnac4: (TS22, RNA in situ) PMID:14681479
- St6galnac5: (TS22, RNA in situ) PMID:14681479
- St8sia1: (TS22, RNA in situ) PMID:14681479
- St8sia2: (TS27, northern) PMID:9231707; (TS27, RNA in situ) PMID:9231707
- St8sia4 (ST8 alpha-N-acetyl-neuraminide alpha-2,8-sialyltransferase 4): (TS27, northern) PMID:9231707
- Stk25: (TS22, RNA in situ) PMID:14681479
- Stmn3: (TS22, RNA in situ) PMID:14681479
- Stmn4: (TS22, RNA in situ) PMID:14681479
- Sucla2: (TS22, RNA in situ) PMID:14681479
- Suclg1: (TS22, RNA in situ) PMID:14681479
- Suclg2: (TS22, RNA in situ) PMID:14681479
- Sult2b1: (TS22, RNA in situ) PMID:14681479
- Suox: (TS22, RNA in situ) PMID:14681479
- Supt16: (TS22, RNA in situ) PMID:14681479
- Sv2a: (TS27, immunohistochemistry) PMID:23937191; (TS26, immunohistochemistry) PMID:23937191; 3 more
- Sv2b: (TS22, RNA in situ) PMID:14681479
- Sv2c: (TS22, RNA in situ) PMID:14681479
- Svop: (TS22, RNA in situ) PMID:14681479
- Syncrip: (TS22, RNA in situ) PMID:14681479
- Syne2: (TS22, RNA in situ) PMID:14681479
- Synj1: (TS22, RNA in situ) PMID:14681479
- Syp (synaptophysin): (TS28, western) PMID:34799629
- Syt1: (TS22, RNA in situ) PMID:14681479
- Syt10: (TS22, RNA in situ) PMID:14681479
- Syt11: (TS22, RNA in situ) PMID:14681479
- Syt13: (TS22, RNA in situ) PMID:14681479
- Syt2: (TS22, RNA in situ) PMID:14681479
- Syt3: (TS22, RNA in situ) PMID:14681479
- Syt4: (TS22, RNA in situ) PMID:14681479
- Syt5: (TS22, RNA in situ) PMID:14681479
- Syt6: (TS22, RNA in situ) PMID:14681479; (TS22, RNA in situ) PMID:17953485
- Syt7: (TS22, RNA in situ) PMID:14681479
- Tab2: (TS22, RNA in situ) PMID:14681479
- Tac1: (TS22, RNA in situ) PMID:17953485; (TS22, RNA in situ) PMID:14681479
- Tacr1: (TS22, RNA in situ) PMID:14681479
- Tacr3: (TS22, RNA in situ) PMID:14681479
- Taf1d: (TS22, RNA in situ) PMID:14681479
- Taf3: (TS22, RNA in situ) PMID:14681479
- Taf4: (TS27, RNA in situ) PMID:11570813
- Tafa1: (TS28, knock-in reporter) PMID:32123192
- Tal1: (TS26, knock-in reporter) PMID:10572089; (TS28, knock-in reporter) PMID:10572089
- Tal2 (T cell acute lymphocytic leukemia 2): (TS22, RNA in situ) PMID:37298722
- Tars1: (TS22, RNA in situ) PMID:14681479
- Tbk1: (TS22, RNA in situ) PMID:14681479
- Tcf12 (transcription factor 12): (TS22, RNA in situ) PMID:14681479
- Tcf4: (TS23, RNA in situ) PMID:21267068; (TS22, RNA in situ) PMID:14681479
- Tcf7l1: (TS23, RNA in situ) PMID:21267068; (TS22, RNA in situ) PMID:14681479
- Tcf7l2: (TS23, RNA in situ) PMID:37298722; (TS22, RNA in situ) PMID:37298722; 2 more
- Tecpr1 (tectonin beta-propeller repeat containing 1): (TS22, RNA in situ) PMID:17953485
- Tecr: (TS22, RNA in situ) PMID:14681479
- Tenm1: (TS22, RNA in situ) PMID:14681479
- Tenm2: (TS22, RNA in situ) PMID:14681479; (TS22, RNA in situ) PMID:17953485
- Tenm3: (TS24, RNA in situ) PMID:23028443; (TS27, RNA in situ) PMID:23028443; 2 more
- Tesk2: (TS22, RNA in situ) PMID:14681479
- Tfap2a: (TS28, immunohistochemistry) PMID:21858141; (TS25, immunohistochemistry) PMID:21858141
- Tfap2b: (TS25, immunohistochemistry) PMID:21858141
- Tfap2c: (TS25, immunohistochemistry) PMID:21858141
- Tfap2d (transcription factor AP-2, delta): (TS25, immunohistochemistry) PMID:21858141; (TS28, immunohistochemistry) PMID:21858141
- Tgfbr1: (TS22, RNA in situ) PMID:14681479
- Tgif2: (TS22, RNA in situ) PMID:14681479
- Tgm3: (TS22, RNA in situ) PMID:14681479
- Tgtp1: (TS22, RNA in situ) PMID:14681479
- Tgtp2: (TS22, RNA in situ) PMID:14681479
- Thra: (TS22, RNA in situ) PMID:14681479
- Tk1: (TS22, RNA in situ) PMID:14681479
- Tkt: (TS22, RNA in situ) PMID:14681479
- Tle1: (TS22, RNA in situ) PMID:14681479
- Tle3: (TS22, RNA in situ) PMID:14681479; (TS24, RNA in situ) PMID:8989517
- Tle4: (TS23, RNA in situ) PMID:21267068
- Tle5: (TS22, RNA in situ) PMID:14681479; (TS23, RNA in situ) PMID:21267068
- Tmeff1: (TS22, RNA in situ) PMID:14681479
- Tmem131l: (TS22, RNA in situ) PMID:17953485; (TS22, RNA in situ) PMID:14681479
- Tmem176b (transmembrane protein 176B): (TS22, RNA in situ) PMID:14681479
- Tmem50b (transmembrane protein 50B): (TS22, RNA in situ) PMID:14681479
- Tmod3: (TS22, RNA in situ) PMID:14681479
- Tmpo: (TS22, RNA in situ) PMID:14681479
- Tnc: (TS27, immunohistochemistry) PMID:17722031
- Tnk2: (TS24, RNA in situ) PMID:16750431; (TS28, RNA in situ) PMID:16052498; 3 more
- Tnrc6a: (TS22, RNA in situ) PMID:14681479
- Tomm70a (translocase of outer mitochondrial membrane 70A): (TS22, RNA in situ) PMID:14681479
- Top2a: (TS22, RNA in situ) PMID:14681479
- Tpi1: (TS22, RNA in situ) PMID:14681479
- Tra2b: (TS26, immunohistochemistry) PMID:28334242
- Traf4: (TS22, RNA in situ) PMID:14681479
- Trappc10: (TS22, RNA in situ) PMID:14681479
- Trhr: (TS22, RNA in situ) PMID:14681479
- Trib2: (TS22, RNA in situ) PMID:14681479
- Trim25: (TS22, RNA in situ) PMID:14681479
- Trim9: (TS22, RNA in situ) PMID:17953485; (TS22, RNA in situ) PMID:14681479; 1 more
- Trit1: (TS22, RNA in situ) PMID:14681479
- Trp53bp2: (TS22, RNA in situ) PMID:14681479
- Trp53inp1: (TS22, RNA in situ) PMID:14681479
- Tsc22d1: (TS22, RNA in situ) PMID:14681479
- Tspan5: (TS24, RNA in situ) PMID:11472858; (TS22, RNA in situ) PMID:11472858; 2 more
- Tst: (TS22, RNA in situ) PMID:14681479
- Ttc3: (TS22, RNA in situ) PMID:14681479
- Ttyh1: (TS22, RNA in situ) PMID:14681479; (TS22, RNA in situ) PMID:17953485
- Tuba1a: (TS28, RT-PCR) PMID:20466094
- Tuba8: (TS28, RT-PCR) PMID:20466094
- Tubb2b: (TS28, RT-PCR) PMID:20466094
- Tubb3: (TS28, RT-PCR) PMID:20466094
- Tubb4a: (TS22, RNA in situ) PMID:14681479
- Twf1 (twinfilin actin binding protein 1): (TS22, RNA in situ) PMID:14681479
- Txnip: (TS22, RNA in situ) PMID:14681479
- Tyms: (TS22, RNA in situ) PMID:14681479
- Ube2g2: (TS22, RNA in situ) PMID:14681479
- Ube2k (ubiquitin-conjugating enzyme E2K): (TS22, RNA in situ) PMID:14681479
- Ube3b: (TS22, RNA in situ) PMID:14681479
- Ube3c: (TS22, RNA in situ) PMID:14681479
- Ube4b: (TS22, RNA in situ) PMID:14681479
- Ubr4: (TS22, RNA in situ) PMID:14681479
- Uchl1: (TS22, RNA in situ) PMID:14681479
- Uck2: (TS22, RNA in situ) PMID:14681479
- Ugdh (UDP-glucose dehydrogenase): (TS22, RNA in situ) PMID:14681479
- Ulk2 (unc-51 like kinase 2): (TS22, RNA in situ) PMID:14681479
- Uncx: (TS22, RNA in situ) PMID:14681479
- Uqcrc1 (ubiquinol-cytochrome c reductase core protein 1): (TS22, RNA in situ) PMID:14681479
- Uqcrc2: (TS22, RNA in situ) PMID:14681479
- Uqcrh: (TS22, RNA in situ) PMID:14681479
- Urod: (TS22, RNA in situ) PMID:14681479
- Vamp2: (TS22, RNA in situ) PMID:14681479
- Vdac2: (TS22, RNA in situ) PMID:14681479
- Vim: (TS22, RNA in situ) PMID:14681479
- Vipr2: (TS22, RNA in situ) PMID:14681479
- Vldlr: (TS22, RNA in situ) PMID:14681479
- Vps26c: (TS22, RNA in situ) PMID:14681479
- Wapl: (TS22, RNA in situ) PMID:14681479
- Wars2 (tryptophanyl tRNA synthetase 2 (mitochondrial)): (TS22, RNA in situ) PMID:14681479
- Wdr45 (WD repeat domain 45): (TS28, western) PMID:34799629
- Wif1: (TS22, RNA in situ) PMID:18586116; (TS22, RNA in situ) PMID:14681479; 4 more
- Wnk1: (TS22, RNA in situ) PMID:14681479
- Wnt1: (TS22, RNA in situ) PMID:17953485; (TS22, RNA in situ) PMID:14681479; 1 more
- Wnt10a: (TS28, northern) PMID:8875992
- Wnt10b: (TS22, RNA in situ) PMID:14681479; (TS23, RNA in situ) PMID:21267068
- Wnt11: (TS22, RNA in situ) PMID:14681479; (TS23, RNA in situ) PMID:21267068
- Wnt2b (wingless-type MMTV integration siteWNT): (TS22, RNA in situ) PMID:17953485; (TS22, RNA in situ) PMID:14681479; 1 more
- Wnt3: (TS23, RNA in situ) PMID:21267068; (TS22, RNA in situ) PMID:17953485; 1 more
- Wnt3a: (TS22, RNA in situ) PMID:14681479; (TS22, RNA in situ) PMID:17953485; 1 more
- Wnt4: (TS22, RNA in situ) PMID:14681479; (TS23, RNA in situ) PMID:21267068
- Wnt7a: (TS22, RNA in situ) PMID:14681479; (TS22, RNA in situ) PMID:17953485; 1 more
- Wnt7b: (TS22, RNA in situ) PMID:17953485; (TS22, RNA in situ) PMID:14681479; 1 more
- Wnt8a (WNT family member 8A): (TS23, RNA in situ) PMID:21267068; (TS22, RNA in situ) PMID:14681479
- Wnt9a: (TS23, RNA in situ) PMID:21267068; (TS22, RNA in situ) PMID:14681479
- Wnt9b: (TS22, RNA in situ) PMID:14681479; (TS23, RNA in situ) PMID:21267068
- Wt1: (TS22, RNA in situ) PMID:14681479
- Xpo1: (TS22, RNA in situ) PMID:14681479
- Yars1: (TS22, RNA in situ) PMID:14681479
- Ywhae: (TS22, RNA in situ) PMID:14681479
- Ywhag: (TS22, RNA in situ) PMID:14681479
- Ywhah: (TS22, RNA in situ) PMID:14681479
- Zbtb16: (TS22, RNA in situ) PMID:14681479
- Zbtb18: (TS22, RNA in situ) PMID:14681479
- Zbtb20: (TS22, RNA in situ) PMID:17953485; (TS22, RNA in situ) PMID:14681479
- Zeb2: (TS22, RNA in situ) PMID:14681479
- Zfand5 (zinc finger, AN1-type domain 5): (TS22, RNA in situ) PMID:14681479
- Zfp358: (TS22, RNA in situ) PMID:14681479
- Zfp423: (TS22, RNA in situ) PMID:14681479; (TS22, RNA in situ) PMID:17953485
- Zfp503: (TS26, RNA in situ) PMID:21945624; (TS22, RNA in situ) PMID:14681479
- Zfp516: (TS22, RNA in situ) PMID:14681479
- Zfp788: (TS22, RNA in situ) PMID:14681479
- Zhx3: (TS22, RNA in situ) PMID:14681479
- Zic4: (TS27, RNA in situ) PMID:15895369
